Disease: Pulmonary Hypertension, Chronic Thromboembolic, without Deep Vein Thrombosis
Species: Rattus norvegicus
Database: Rat Genome Database disease ontology annotations
Identifier: DOID:9006788
Parent terms: is a pulmonary hypertension; is a pulmonary embolism
Evidence codes: ISO sequence orthology

Genes annotated directly (1):
- RT1-Hb-ps1 (RT1 class II, locus Hb, pseudogene 1): susceptibility, ISO PMID:19165231
